# combined oxidative phosphorylation deficiency 3

Organism: Xenopus tropicalis
Source: Alliance of Genome Resources disease annotations
Evidence codes: IEA electronic annotation

A combined oxidative phosphorylation deficiency that has material basis in homozygous or compound heterozygous mutation in the TSFM gene on chromosome 12q14.1.

Associated genes (1):
- tsfm (Ts translation elongation factor, mitochondrial): implicated via orthology, IEA based on TSFM (Hsa)

Identifier: DOID:0111486
Synonyms: concentric cardiomyopathy, hypotonia, and lactic acidosis; COXPD3; encephalomyopathy, respiratory failure, and lactic acidosis; fatal mitochondrial disease due to combined oxidative phosphorylation defect type 3; fatal mitochondrial disease due to COXPD3; TSFM-related condition
Parent terms: is a autosomal recessive disease; is a combined oxidative phosphorylation deficiency; is a lactic acidosis; is a mitochondrial myopathy; is a Muscle Hypotonia
